Organism: Homo sapiens
Source: Harmonizome dataset Reactome Pathways 2014
Set type: pathway

Genes (613):
OPN1SW, RAMP3, CXCL9, UGDH, WNT8A, CCL22, PF4, CXCR1, GRM8, CXCL1, CYP27B1, GRM1, AGT, KISS1, GSTA5, FZD6, CXCR2, P2RY6, CCL11, CYP4F11, GIP, MTR, ADGRE2, NAT1, ADORA3,
ADH6, GABBR1, ACSS2, TRHR, TAS2R3, SULT1A2, FMO1, GNG4, OPRK1, COMT, GNGT2, XCR1, XCL1, CYP2A13, NPSR1, GPER1, ADGRE1, WNT10A, UGT1A4, GHSR, SULT2A1, PMCH, MTRR, GALR1, P2RY4,
PTGDR2, MGST1, GHRH, GGT1, CYP1B1, MLN, CHRM3, CYP24A1, GPR68, NMS, TAS2R4, TAS2R19, INSL5, NAT2, HEBP1, ADRB1, DRD4, XCL2, EDN1, SULT1B1, NNMT, PTH, ADORA2A, FZD8, OPLAH,
FPR1, HCAR3, PTH2R, OPN4, TAAR2, TAC3, GNG3, ADRA1A, CCL17, FPR3, P2RY1, CXCL11, WNT16, ADRA1D, POMC, CHRM1, CYP2D6, GCLC, IAPP, NPBWR1, NCOA2, FMO3, KNG1, CYP4F12, F2R,
MTNR1B, CYP2A7, LPAR2, EDN2, CCL16, MCHR1, CYP1A2, ADGRE5, S1PR4, NPBWR2, HTR7, HTR1B, F2RL3, SULT4A1, GRM7, CCR8, CASR, ANXA1, WNT6, TAAR3P, CYP26A1, S1PR3, CYP4F8, ADCYAP1, LPAR5,
MAOB, CYP3A4, CCR2, GALR3, CCL20, WNT11, CALCA, LPAR1, DRD2, CYP4A11, SMOX, CCR6, SHH, UGT1A1, GSTP1, GNRHR, TAS2R50, OPRL1, PTGS1, OPRM1, CALCRL, F2RL1, CYP17A1, TAS1R1, HTR1E,
TAS2R16, CHRM2, NMU, CXCL13, GPR17, GIPR, TAAR5, PROK1, ACKR2, ADM, CCL3L1, OXTR, APLNR, SLC35B2, TAS2R20, PPBP, GSTZ1, FDX2, ADH4, CXCL8, WNT2, RGR, SSTR4, TAS2R60, CYP51A1,
CNR2, CCR3, GSTA4, MGST2, PENK, CYP11A1, PTGIS, UTS2, CYP26C1, GNG2, WNT10B, GPR65, HRH1, GSTM1, APLN, FDX1, NR1H4, PTGER4, CALCB, IHH, GSTT2, UGT1A5, NPB, GRM4, HCRT,
GNG12, HTR1D, CYP8B1, NTS, F2, GRP, TAS2R38, CXCL2, SLC26A2, CRHR2, CHRM5, NMB, PRLHR, PPY, CCR9, HTR1F, ADORA2B, ACY1, C3AR1, PAPSS2, MC4R, LTB4R2, RHO, ADH1A, ADORA1,
PTCH1, FZD7, RAMP1, TACR1, UGT1A6, ADGRE3, UTS2R, ADRB2, CCR1, GNG10, DPEP3, NTSR2, CXCL10, RLN3, GRM6, GLYAT, UGT2B11, GPRC6A, P2RY2, TAS2R40, KISS1R, CYP7B1, TAS2R14, GNG5, WNT9A,
GCLM, SMO, TAS2R1, WNT5A, ADM2, SLC26A1, ACKR1, GPBAR1, TAC1, ADRA2B, NPY4R, CGA, TAS2R45, MGST3, DPEP1, CALCR, MCHR2, CCR7, TSHR, SSTR1, CXCR4, CCR10, AKR7L, FFAR1, PTH1R,
TAS2R13, FZD9, ADCYAP1R1, CD55, P2RY12, TAS2R7, CCL19, CYP2R1, GSS, WNT8B, SULT1C4, SSTR2, TAS2R9, HPGDS, UGT2B28, GRM2, GNRH2, HTR1A, CYP7A1, TACR2, ADH7, GSTA1, GAL, ADH1C, CXCR6,
MAT1A, CXCL5, CYP4F2, TAS2R30, CXCL3, GRM5, LHCGR, CCL27, PTGER1, ADH1B, ACSM2B, ACSM4, GGT3P, CYP11B1, UGT1A8, GRM3, GNB2, WNT7B, CCL3, TAAR8, AKR7A2, CYSLTR1, PTGFR, WNT7A, INSL3,
C5, GSTM3, FDXR, GNG13, CCKBR, WNT2B, TAS2R41, CYP2S1, F2RL2, CCL23, LHB, UGT1A3, ACSM2A, UGT1A9, BPNT1, PROKR2, ADRA2C, CYP2C18, GSTO2, CXCR3, HTR6, TBXA2R, AHCY, FFAR4, WNT4,
CX3CL1, GLYATL2, GNAS, GPR37L1, CYP3A5, DRD5, HCAR2, TPMT, HTR2C, BDKRB2, FZD5, TAS2R31, UGT2B10, CCL7, SCTR, HTR2B, AVPR1A, MAT2B, FZD4, GRPR, GGT7, QRFP, CYP1A1, UGP2, CCR4,
C5AR1, ACSS1, PYY, P2RY14, GSTM5, NPY2R, HCRTR1, SULT2B1, CYP4A22, RRH, FFAR2, FSHB, SUCNR1, CCL25, CCK, GALR2, GHRL, HCAR1, WNT1, OPN1MW, CYP2U1, APP, TAS2R8, GPR132, PTGDR,
NMUR2, CXCL16, GNRHR2, UGT2B7, CYP2C9, P2RY11, CXCL12, RXRA, TAAR9, UGT2B4, WNT9B, EDNRA, NPFF, NMBR, TBXAS1, LPAR4, CYP4F22, BRS3, NPY1R, GNB1, RLN2, GSTT1, PAPSS1, TRH, TAS1R3,
AVP, PTCH2, SULT1C2, FSHR, S1PR2, AKR7A3, PROK2, FZD10, OXGR1, CCL5, CYP2B6, PTHLH, MTNR1A, CRH, CCL28, CCL4, UGT1A7, TAS2R43, SSTR3, MLNR, NPY5R, NPFFR1, AGTR2, GGCT, MC1R,
OXT, LPAR6, GABBR2, CYP2J2, PAOX, TAS2R42, NMUR1, CYP2A6, SAA1, UGT2B17, FZD3, TAS2R39, HCRTR2, NPFFR2, TAS2R10, DPEP2, OPN5, GNGT1, TAAR1, UGT2B15, UGT2A1, EDN3, MAOA, PTH2, GGT2P,
GLP2R, ACSM5, ACKR3, FZD1, RXFP2, ACSM1, CRHR1, DHH, ALDH1A1, GSTM2, PNOC, CXCR5, OPRD1, BDKRB1, ADRA1B, GGT6, RXFP1, HTR4, CYP26B1, TAS2R46, GSTA2, CCR5, PTGER3, GSTO1, SCT,
OPN3, GSTT2B, S1PR5, HRH2, OPN1LW, GNG8, HRH3, PSAP, DRD3, CYP3A43, TSHB, FZD2, GNB5, TACR3, GLYATL1, CCL2, SULT1A1, GPR18, P2RY13, CHRM4, LTB4R, TAS2R5, GNG7, CYP2W1, NPS,
CYP3A7, P2RY10, MC3R, PTGIR, CYSLTR2, CYP2C19, GSTA3, CXCL6, GPR37, CYP11B2, CNDP2, FFAR3, ACKR4, CCL21, C5AR2, CYP21A2, GPR31, FMO2, SSTR5, HTR5A, CYP39A1, PTAFR, SULT1A3, CNR1, WNT3A,
RXFP3, PTGER2, SLC35B3, TAS1R2, GNB3, GPR55, ADRA2A, CYP2F1, NPY, SULT1E1, GNG11, HRH4, GHRHR, CX3CR1, NCOA1, OXER1, SLC35D1, PDYN, GCG, DRD1, RXFP4, CYP4B1, GGT5, RAMP2, MAT2A,
PRLH, CCRL2, AVPR2, TAAR6, NPW, GNRH1, AVPR1B, GCGR, ALDH2, GLP1R, NTSR1, GSTM4, GPR4, CCKAR, SST, HTR2A, ADRB3, PROKR1, CYP4F3, S1PR1, ACY3, GNB4, FPR2, MC2R, CYP2E1,
EDNRB, CYP19A1, C3, CYP2C8, LPAR3, UTS2B, MC5R, QRFPR, AGTR1, WNT3, GPR39, CYP46A1, CYP27A1

Set: Metabolic disorders of biological oxidation enzymes
Link: http://www.reactome.org/PathwayBrowser/#/R-HSA-5579029
